Organism: Rattus norvegicus
Source: Alliance of Genome Resources disease annotations
Evidence codes: IEA electronic annotation

Associated genes (7):
- Arhgef10l (Rho guanine nucleotide exchange factor 10 like): implicated via orthology, IEA based on ARHGEF10L (Hsa)
- Ccng1 (cyclin G1): marker via orthology, IEA based on CCNG1 (Hsa)
- Ehf (ets homologous factor): marker via orthology, IEA based on EHF (Hsa)
- Map2k4 (mitogen activated protein kinase kinase 4): implicated via orthology, IEA based on MAP2K4 (Hsa)
- Ncam1 (neural cell adhesion molecule 1): marker via orthology, IEA based on NCAM1 (Hsa)
- Pten (phosphatase and tensin homolog): marker via orthology, IEA based on PTEN (Hsa)
- Wt1 (WT1 transcription factor): marker via orthology, IEA based on WT1 (Hsa)

Disease: ovarian serous carcinoma
An ovarian carcinoma that has material basis in the lining of the ovary and produces a serum-like fluid.
Identifier: DOID:0050933
Synonyms: serous carcinoma of ovary
Parent terms: is a ovarian carcinoma
